ZFP64 (ZFP64 zinc finger protein)
Homo sapiens, ChEA3, GTEx co-expression library

Content: the 300 genes whose expression follows the factor's most closely across GTEx samples

Co-expressed genes (300):
CDCA4, CDC23, SLC35F2, LEO1, RRM1, ZNF416, TP53, COX10-DT, POLH, AJUBA, KDM4A, SF3B3, DDB2, PALB2, INKA1, POFUT3, TLCD3A, SERBP1, METTL8, PROKR1, CENPP, DCTN5, VANGL1, AMMECR1, GAL3ST4,
GTF3C4, MFAP1, CDK6, ZNF623, SLX4IP, FBXO28, CTCF, GAR1, TMEM68, KDM2B, KTN1-AS1, SDR42E1, ZW10, RALBP1, PMS2, TM9SF4, BCL2L10, ELL3, CCDC137, RMI2, MCM4, ERCC6, TMTC3, TMEM254, ATP7A,
MGME1, PARS2, BICD2, MRM2, ANAPC1, TCF19, FBXO22, ZNF786, ASCC3, NVL, LRBA, DSC3, RHNO1, IPPK, AASDH, IL20RB, RTCB, SLC61A1, UMPS, FRRS1, TINCR, RARG, FOXN1, DR1, TFAP2A,
SMARCAL1, NDC1, INTS7, UBE2Z, METTL13, RAB38, EXOSC7, APEX2, CHEK1, ZSCAN22, RCC2, AHNAK2, FDXACB1, SLC12A9-AS1, MED1, EFL1, TET3, CHD8, CAPNS2, LINC00640, UTP25, BARD1, TP63, EFNA4, POLR3B,
POU2F3, TCF20, TRIM35, SUFU, EIF6, SLC39A2, SACK1C, ZNF750, ORC5, STX18-AS1, DEGS1, PXMP4, PERP, COL17A1, DLEU1, GNAI3, CCDC51, YARS2, XG, SMARCC1, GATA3, WDHD1, KLC3, SMAD5-AS1, TMEM45A,
ALG10B, HOXC13-AS, SACK1B, ZDHHC5, ZNF16, PARG, ETV3, NLRP10, PARD6G, TFAP2C, ACAD9, GJB3, NUP37, THEM5, KCNK7, TUFT1, ZNF561-AS1, RAD18, DENR, DSG1, SACK1G, NCAPD2, PA2G4, CERS3, NAT10,
ZNF770, MMS22L, TTC27, RDH12, LGALS7, IL36R, SDR9C7, POF1B, CCNF, DSP, DUSP11, TTF2, ANKRD16, ADGRF4, ZNF526, CKS1B, ADGRF2P, ANKRD35, RORA-AS1, FARP2, HS3ST6, FAABTP, ZC3HAV1L, SMG8, KLK7,
SERPINB5, WDR76, SPPL3, TMEM117, KRT1, KRT10, GM2A, GJB5, NEIL3, RAD50, PKP1, KRT80, JUP, NUP205, EPHX3, RFC5, TMEM131, STIL, SMC2, BPIFC, TGM5, SBSN, ACER1, KIF20B, CD1A,
ZNF561, CDCA7, PRKDC, DSC1, BLMH, PGLYRP3, BNIPL, IDE, ABCA12, FIGNL1, ALG10, DMKN, TP73, SLC60A2, PPP1R13L, GJB4, CSNK2A1, SERPINB7, EXPH5, ADCK2, TMA16, RPUSD2, TRIM29, ZNF543, EXOC4,
DHX8, TAMM41, WFDC5, CLEC2A, FBL, ZNF675, PWP1, PCNA, POMK, LY6G6C, CD207, LYPD6B, ARF6, NIPAL4, MED6, ZSCAN25, DGUOK-AS1, WNT4, WNT3, FANCE, ZNF57, LINC02247, RPLP0, SLC25A43, KREMEN2,
SART3, NKPD1, C5orf34, TEC, ZNF724, AADACL2, DSCC1, KRTDAP, SERPINA12, CENPA, CHAF1A, XXYLT1, KLF5, FANCB, RPLP1, CWH43, YTHDF2, AQR, PLA2G4F, EPHB3, NECTIN4, INTS5, TMEM203, METTL2A, FBXW9,
GPR87, BORA, KLK5, PMAIP1, ANKRD33B, GTF2H3, KRT14, SNX12, PAICS, DNMBP, PIGC, POLE2, KNOP1, MLANA, LDAF1, RPA1, KIF11, GALNT1, MCM2, INCENP, CDT1, ACVR2A, POLQ, EFNA3, RBFA
